cell volume homeostasis
Escherichia coli K-12, Gene Ontology annotations

Any process involved in maintaining the steady state of a cell's volume. The cell's volume refers to the three-dimensional space occupied by a cell.

Identifier: GO:0006884
Synonyms: regulation of cell volume
Parent terms: is a regulation of cell size; is a cellular homeostasis
Child terms with annotated genes: intracellular water homeostasis (4)
Aspect: biological process
Evidence codes: IEA electronic annotation; IMP mutant phenotype

Genes annotated directly (1):
- cvrA (putative K(+):H(+) antiporter): involved in, IMP PMID:11700351; IEA

Further genes annotated to more specific terms (4):
- aqpZ (water channel AqpZ)
- mscK (potassium dependent, small conductance mechanosensitive channel)
- mscL (large conductance mechanosensitive channel)
- mscS (small conductance mechanosensitive channel MscS)
